Organism: Drosophila melanogaster
Source: FlyEnrichr library GO Biological Process GeneRIF
Set type: genes linked to the term through PubMed papers that mention both

Genes (17):
yuri, ProtB, gish, Lis-1, sbr, DCTN2-p50, Mst77F, cmt, Prosalpha6T, Hira, yem, cup, mil, asun, bb8, spag4, Nap1

Gene list: spermatid nucleus differentiation (GO:0007289)
